PHLPP1
Homo sapiens, Harmonizome dataset Pathway Commons Protein-Protein Interactions

PH domain and leucine rich repeat protein phosphatase 1. This gene encodes a member of the serine/threonine phosphatase family. The encoded protein promotes apoptosis by dephosphorylating and inactivating the serine/threonine kinase Akt, and functions as a tumor suppressor in multiple types of cancer. Increased expression of this gene may also play a role in obesity and type 2 diabetes by interfering with Akt-mediated insulin signaling. [provided by RefSeq, Dec 2011] (NCBI Entrez Gene Database, 23239)

Link: http://www.ncbi.nlm.nih.gov/gene/23239
Set type: interacting protein
Association: protein-protein associations from low-throughput or high-throughput protein-protein interaction data
Measurement: association by data aggregation

Genes (150):
AHCYL1, AHCYL2, AKT1, AKT2, AKT3, ALB, ALDH16A1, ALDH9A1, AP3M1, ARHGEF10, ARHGEF2, BCR, BOP1, BTRC, BUD23, C11orf58, CALML3, CALML5, CAPZB, CDC37, CDH1, CEP85L, CERT1, CLASP2, CRTAP,
CSNK1A1, CSNK2A1, CSNK2A2, CSNK2B, CTNND1, CTSB, CUL4B, DCXR, DHX8, DKC1, DMWD, DSC1, DSG1, DTNA, EIF2AK4, EIF3A, EIF3H, ELAVL1, ERP44, F7, FKBP5, FLG, FLNA, FTSJ1, FUCA1,
GALK1, GPN1, GPN3, GPRASP1, GSK3B, HBB, HSPB1, IDH3A, IQGAP1, IWS1, JUP, KDM4A, KIF13B, KIF5B, KPNA1, KRT17, KRT4, LGALS7B, LYZ, MARK1, MARK2, MARK3, MMP2, MYCBP2, MYH9,
MYL6B, NAF1, NDUFA5, NDUFS2, NEFL, NELFE, NHERF2, NHP2, NOP10, NPEPPS, NUP155, NUP160, OAT, P3H1, P4HA2, PABIR2, PAIP1, PFKP, PHLPP2, PJA2, PKP1, PMPCA, POLR2G, POLR2I, PPIB,
PPP1R9A, PPP1R9B, PPP5C, PRKCB, PRKCI, PSME3, RAD51AP1, RBM15, S100A8, SARS2, SCRIB, SDF2, SDF4, SET, SHQ1, SNTB2, SNX27, SNX6, SRM, STK11, SUCLG2, SUGT1, SUPT6H, TAGLN2, TARBP1,
TCOF1, TP53, TRMT11, TRMT2A, TSNAX, UBC, UBR5, UCHL5, USP1, USP12, USP39, USP4, USP46, UTP18, UTRN, VARS1, WDR20, WDR48, WDR70, WRN, YLPM1, YWHAH, ZBTB2, ZBTB33, ZNF639
